Organism: Danio rerio
Source: Gene Ontology annotations
Aspect: biological process
Evidence codes: IBA biological aspect of ancestor

Genes annotated directly: involved in, IBA (10):
- mhc2d4b (major histocompatibility complex class II d4b)
- mhc2dhb (major histocompatibility complex class II DHB gene)
- b2ml (beta-2-microglobulin, like)
- mhc2d8.46a (major histocompatibility complex class II d8.46a)
- b2m (beta-2-microglobulin)
- mhc2dga (major histocompatibility complex class II DGA gene)
- mhc2d8.35b2 (major histocompatibility complex class II d8.35b2)
- zmp:0000001006 (zmp:0000001006)
- mhc2dbb (major histocompatibility complex class II DBB gene)
- mhc2d8.35a1 (major histocompatibility complex class II d8.35a1)

Further genes annotated to more specific terms (6):
ambra1a, ambra1b, brd4, dock8, hspa4l, opa1

GO term: positive regulation of T cell activation
Any process that activates or increases the frequency, rate or extent of T cell activation.
Identifier: GO:0050870
Synonyms: positive regulation of T lymphocyte activation; positive regulation of T-cell activation; positive regulation of T-lymphocyte activation; up regulation of T cell activation; up-regulation of T cell activation; upregulation of T cell activation
Parent terms: is a regulation of T cell activation; is a positive regulation of lymphocyte activation; is a positive regulation of leukocyte cell-cell adhesion
Regulates: positively regulates T cell activation
Child terms with annotated genes: positive regulation of T cell differentiation (4); positive regulation of alpha-beta T cell activation (3); positive regulation of establishment of T cell polarity (1)
